Organism: Mus musculus
Source: MSigDB 2026.2.Mm, Mammalian Phenotype Ontology

Members (141):
- Adra1b (adrenergic receptor, alpha 1b)
- Aff4 (AF4/FMR2 family, member 4)
- Agpat5 (1-acylglycerol-3-phosphate O-acyltransferase 5)
- Ahr (aryl-hydrocarbon receptor)
- Akap9 (A kinase anchor protein 9)
- Amelx (amelogenin, X-linked)
- Angpt2 (angiopoietin 2)
- Anxa13 (annexin A13)
- Ar (androgen receptor)
- Arb2a (ARB2 cotranscriptional regulator A)
- Arx (aristaless related homeobox)
- Atp8b1 (ATPase, class I, type 8B, member 1)
- Atxn2 (ataxin 2)
- Bckdha (branched chain ketoacid dehydrogenase E1, alpha polypeptide)
- Bcl2l2 (BCL2-like 2)
- Bco2 (beta-carotene oxygenase 2)
- Bmal1 (basic helix-loop-helix ARNT like 1)
- Bmpr1b (bone morphogenetic protein receptor, type 1B)
- Btbd18 (BTB domain containing 18)
- Cacna2d2 (calcium channel, voltage-dependent, alpha 2/delta subunit 2)
- Cactin (cactin, spliceosome C complex subunit)
- Ccdc157 (coiled-coil domain containing 157)
- Ccdc62 (coiled-coil domain containing 62)
- Cd27 (CD27 antigen)
- Cdkn1a (cyclin dependent kinase inhibitor 1A)
- Ces1c (carboxylesterase 1C)
- Cga (glycoprotein hormones, alpha subunit)
- Chst8 (carbohydrate sulfotransferase 8)
- Cluh (clustered mitochondria homolog)
- Csnk1g2 (casein kinase 1, gamma 2)
- Cxcr2 (C-X-C motif chemokine receptor 2)
- Cyp19a1 (cytochrome P450, family 19, subfamily a, polypeptide 1)
- Dach2 (dachshund family transcription factor 2)
- Dnaja1 (DnaJ heat shock protein family (Hsp40) member A1)
- Dpy19l1 (dpy-19 like C-mannosyltransferase 1)
- E2f6 (E2F transcription factor 6)
- Ebf2 (early B cell factor 2)
- Ecscr (endothelial cell surface expressed chemotaxis and apoptosis regulator)
- Egr1 (early growth response 1)
- Emsy (EMSY, BRCA2-interacting transcriptional repressor)
- Entr1 (endosome associated trafficking regulator 1)
- Fam53a (family with sequence similarity 53, member A)
- Fbrsl1 (fibrosin-like 1)
- Fbxw18 (F-box and WD-40 domain protein 18)
- Fkbp4 (FK506 binding protein 4)
- Fshr (follicle stimulating hormone receptor)
- Gal (galanin and GMAP prepropeptide)
- Garin1a (golgi associated RAB2 interactor 1A)
- Gata4 (GATA binding protein 4)
- Gdf7 (growth differentiation factor 7)
- Ggt1 (gamma-glutamyltransferase 1)
- Ghr (growth hormone receptor)
- Gm15551 (predicted gene 15551)
- Gnrh1 (gonadotropin releasing hormone 1)
- Gnrhr (gonadotropin releasing hormone receptor)
- Golph3 (golgi phosphoprotein 3)
- Gpatch4 (G patch domain containing 4)
- Gpr155 (G protein-coupled receptor 155)
- Gprc6a (G protein-coupled receptor, family C, group 6, member A)
- Grtp1 (GH regulated TBC protein 1)
- Herc6 (hect domain and RLD 6)
- Hmga2 (high mobility group AT-hook 2)
- Hook2 (hook microtubule tethering protein 2)
- Hoxa13 (homeobox A13)
- Hsd17b3 (hydroxysteroid (17-beta) dehydrogenase 3)
- Ids (iduronate 2-sulfatase)
- Irag1 (inositol 1,4,5-triphosphate receptor associated 1)
- Isx (intestine specific homeobox)
- Kcnn4 (potassium intermediate/small conductance calcium-activated channel, subfamily N, member 4)
- Kctd13 (potassium channel tetramerisation domain containing 13)
- Kif16b (kinesin family member 16B)
- Kiss1r (KISS1 receptor)
- Klhl6 (kelch-like 6)
- Lasp1 (LIM and SH3 protein 1)
- Lbr (lamin B receptor)
- Ldb3 (LIM domain binding 3)
- Lep (leptin)
- Lepr (leptin receptor)
- Lhb (luteinizing hormone beta)
- Lhcgr (luteinizing hormone/choriogonadotropin receptor)
- Lhx3 (LIM homeobox protein 3)
- Lhx5 (LIM homeobox protein 5)
- Lsm8 (LSM8 homolog, U6 small nuclear RNA associated)
- Mark2 (MAP/microtubule affinity regulating kinase 2)
- Mboat7 (membrane bound O-acyltransferase domain containing 7)
- Mfsd14a
- Mmp20 (matrix metallopeptidase 20 (enamelysin))
- Mogat2 (monoacylglycerol O-acyltransferase 2)
- Mpl (Mpl proto-oncogene, thrombopoietin receptor)
- Mta1 (metastasis associated 1)
- Mvk (mevalonate kinase)
- Myoz1 (myozenin 1)
- Nfe2l2 (nuclear factor, erythroid derived 2, like 2)
- Nkx3-1 (NK3 homeobox 1)
- Nr5a2 (nuclear receptor subfamily 5, group A, member 2)
- Nwd2 (NACHT and WD repeat domain containing 2)
- Parp1 (poly (ADP-ribose) polymerase family, member 1)
- Pdcd7 (programmed cell death 7)
- Pdxdc1 (pyridoxal-dependent decarboxylase domain containing 1)
- Pfkm (phosphofructokinase, muscle)
- Plag1 (pleiomorphic adenoma gene 1)
- Prl (prolactin)
- Prl3c1 (prolactin family 3, subfamily c, member 1)
- Prlr (prolactin receptor)
- Prrg4 (proline rich Gla (G-carboxyglutamic acid) 4 (transmembrane))
- Prss48 (serine protease 48)
- Prss55 (serine protease 55)
- Psap (prosaposin)
- Ptch1 (patched 1)
- Pth2 (parathyroid hormone 2)
- Rarg (retinoic acid receptor, gamma)
- Rbm10 (RNA binding motif protein 10)
- Rln1 (relaxin 1)
- Rnf212 (ring finger protein 212)
- Rpl12 (ribosomal protein L12)
- Safb (scaffold attachment factor B)
- Scyl1 (SCY1-like 1 (S. cerevisiae))
- Six6 (sine oculis-related homeobox 6)
- Slc10a1 (solute carrier family 10 (sodium/bile acid cotransporter family), member 1)
- Slc29a3 (solute carrier family 29 (nucleoside transporters), member 3)
- Sorl1 (sortilin-related receptor, LDLR class A repeats-containing)
- Sox14 (SRY (sex determining region Y)-box 14)
- Spred1 (sprouty protein with EVH-1 domain 1, related sequence)
- Srd5a2 (steroid 5 alpha-reductase 2)
- Stag1 (STAG1 cohesin complex component)
- Star (steroidogenic acute regulatory protein)
- Stx2 (syntaxin 2)
- Sult1e1 (sulfotransferase family 1E, member 1)
- Tmem248 (transmembrane protein 248)
- Trex1 (three prime repair exonuclease 1)
- Tusc2 (tumor suppressor 2, mitochondrial calcium regulator)
- Txndc5 (thioredoxin domain containing 5)
- Uqcrh (ubiquinol-cytochrome c reductase hinge protein)
- Vamp4 (vesicle-associated membrane protein 4)
- Vgf (VGF nerve growth factor inducible)
- Vip (vasoactive intestinal polypeptide)
- Vnn3 (vanin 3)
- Wdr62 (WD repeat domain 62)
- Whrn (whirlin)
- Zfp746 (zinc finger protein 746)
- Zmym2 (zinc finger, MYM-type 2)

Set: MP_ABNORMAL_SEMINAL_VESICLE_SIZE
anomaly in the size of one or both of the two folded, sac shaped, glands that is a diverticulum of the ductus deferens
Exact source: MP:0004907
